Compound: Hydroxyqunoline analog 2
Species: Homo sapiens
Database: Probes & Drugs

Targets (7):
- BLANDM-1: biochemical pActivity 5.95
- EGLN1 (egl-9 family hypoxia inducible factor 1): biochemical pActivity 4.85
- HIF1AN (hypoxia inducible factor 1 subunit alpha inhibitor): biochemical pActivity 4.68
- KDM4A (lysine demethylase 4A): biochemical pActivity 5.77
- KDM4E (lysine demethylase 4E): biochemical pActivity 5.7
- L3MBTL1 (L3MBTL histone methyl-lysine binding protein 1): biochemical pActivity 4.9
- RAB9A (RAB9A, member RAS oncogene family): biochemical pActivity 5.45
